# DNA helicase activity

Organism: Dictyostelium discoideum
Source: Gene Ontology annotations
Aspect: molecular function
Evidence codes: IBA biological aspect of ancestor; IEA electronic annotation; ISS sequence or structural similarity

Unwinding of a DNA helix, driven by ATP hydrolysis.

Genes annotated directly (6):
- blm (ATP-dependent DNA helicase RecQ family protein): enables, ISS
- DDB_G0272384 (ATP-dependent DNA helicase RecQ family protein): enables, ISS
- DDB_G0274777 (DEAD/DEAH box helicase domain-containing protein): enables, ISS
- mcm6 (MCM family protein): contributes to, ISS | enables, IEA
- pif1 (DNA helicase): enables, IEA; ISS
- rvb1 (AAA ATPase domain-containing protein): enables, IEA; ISS; IBA

Genes annotated directly: enables, IEA; IBA (4):
- BRIP1 (DEAD/DEAH box helicase)
- DDB_G0288209 (T7-like mitochondrial DNA helicase)
- repD (transcription factor IIH component)
- rvb2 (AAA ATPase domain-containing protein)

Genes annotated directly: enables, IEA (9):
DDB_G0268430, DDB_G0293212, ku70, ku80, mcm3, mcm4, mcm5, mcm7, repB

Further genes annotated to more specific terms (16):
DDB_G0280913, mcm9, DDB_G0272158, DDB_G0273611, wrn, upf1, DDB_G0284689, DDB_G0274841, DDB_G0273139, ascc3, DDB_G0279107, mcm8, DDB_G0271732, gins2, DDB_G0268288, mcm2

Identifier: GO:0003678
Synonyms: ATP-dependent DNA helicase activity
Parent terms: is a helicase activity; is a ATP-dependent activity, acting on DNA
Child terms with annotated genes: four-way junction helicase activity (4); single-stranded DNA helicase activity (12); double-stranded DNA helicase activity (1); 3'-5' DNA helicase activity (16); 5'-3' DNA helicase activity (9)
